Organism: Canis lupus familiaris
Source: Gene Ontology annotations
Aspect: molecular function
Evidence codes: IEA electronic annotation

Genes annotated directly (2):
- DSCAM (DS cell adhesion molecule): enables, IEA
- TUBB3 (tubulin beta 3 class III): enables, IEA

GO term: netrin receptor binding
Binding to a netrin receptor.
Identifier: GO:1990890
Parent terms: is a signaling receptor binding
